Organism: Gallus gallus
Source: Gene Ontology annotations
Aspect: molecular function
Evidence codes: IBA biological aspect of ancestor; IEA electronic annotation

Genes annotated directly (8):
- KAT2B (lysine acetyltransferase 2B): enables, IEA
- ANKRD42 (ankyrin repeat domain 42): enables, IBA
- LOC101751545: enables, IEA
- CDKN2B (cyclin dependent kinase inhibitor 2B): enables, IBA
- CDKN1A (cyclin dependent kinase inhibitor 1A): enables, IEA
- CDKN1C (cyclin dependent kinase inhibitor 1C): enables, IEA; IBA
- HEXIM1 (hexamethylene bisacetamide inducible 1): enables, IEA; IBA
- CDKN1B (cyclin dependent kinase inhibitor 1B): enables, IEA; IBA

GO term: cyclin-dependent protein serine/threonine kinase inhibitor activity
Binds to and stops, prevents or reduces the activity of a cyclin-dependent protein serine/threonine kinase.
Identifier: GO:0004861
Synonyms: cyclin dependent protein kinase inhibitor activity
Parent terms: is a cyclin-dependent protein serine/threonine kinase regulator activity; is a protein serine/threonine kinase inhibitor activity
